Experiment (factor, cell type, genome): MAFK H1HESC HG19
Species: Homo sapiens
Database: ChEA3, ENCODE ChIP-seq library
Content: genes bound by the factor in one ENCODE ChIP-seq experiment

Putative targets (1819):
ZNF165, DPP9, GH1, GPAA1, GCLC, ABCC10, TLX2, MIS12, NEUROG3, TMPRSS12, PARK7, GPR157, UBP1, GAS5, ELP2, SMC3, GABARAPL1, GBP6, DONSON, DGCR6, KDM4C, WWP2, PARVG, ZNF837, LSM4,
SLC35D1, KCNMB4, H3C7, PATJ, MNT, OPA3, RPL5, MON1B, ZNF260, SULF1, NBEAL1, ARFRP1, SNORD78, PRDM4, DCLRE1B, PDPN, METAP1D, MOB4, GSTA4, HGS, OXSR1, SIKE1, RBM11, SIAH1, MOB1A,
PEX5, ATPSCKMT, WDR62, NGLY1, GAP43, CDH24, HINT1, TRAK1, SUPT16H, UBE2I, POGLUT3, GDI2, TMEM41B, MSRA, MIR4449, ANAPC10, TAF7, P4HTM, KLF15, MPI, CIT, CCDC142, MIEN1, TRIM37, GADD45G,
ZNF687, DKK3, VANGL2, PLAA, DOHH, GRM6, MIR4738, AP5Z1, ODC1, MAP4K2, IQCH, NABP1, SNF8, SRSF2, MRRF, CACNG7, BIRC2, GNG3, CAMTA1, SUMF2, DOLPP1, TBC1D13, SRRM2, CRYBA2, SLC43A1,
SS18L2, ZNF335, LACTB2, UBAP2L, MTMR2, DOCK7, ZNF212, FNDC3B, SDS, VWA5A, ZBTB37, GSTA1, ZNF791, UGGT1, EIF2D, MIR3945, RNU6ATAC, SELENOP, AHI1-DT, PPID, ELAPOR1, CBX6, H4C3, NAA15, TEX19,
DDX11L2, OXSM, POLA2, MYH8, DUSP14, H4C8, OPA1, PHKG2, ZDHHC24, TMEM143, PAAF1, ANXA11, RAD54L, PIPOX, ZNF474, PRELID3B, MIR205HG, PBLD, GTF2H1, FMO4, LYSMD4, ATP2B4, CRYBB2P1, INSIG2, MAP1LC3B2,
ANKRD37, IFI30, ALDH2, RNU4ATAC, GXYLT2, TLE4, IL10, CERKL, TAF11, MTHFD2, KIF20B, CRYBA4, EVL, PRLHR, ATL3, LYST, IQSEC1, PCDHGB6, EDC4, B3GALNT2, LIMS1, GPN3, SPATA24, CASZ1, OTUD7B,
PGD, ECE2, AAGAB, MRPL38, GTF2A1, LIN54, DYSF, FTSJ3, BSX, SLC39A13, SNU13, BEND6, NDUFS7, TTLL7, MXD1, TMT1B, RNF141, RBM34, C1QA, AFG3L2, LMBR1, MAFF, MIR1296, CLCN7, GRAMD1C,
YIF1A, MIR2110, ZFYVE28, SKA2, HACL1, IFRD1, CCSER2, BABAM2, PDS5A, CLCF1, TWF1, EMX2, TIGD6, SAC3D1, IL15RA, PAPPA, AZI2, PHB2, NFKBIL1, PHF24, BRIP1, TTC27, ORC1, SHC3, KCNMB2,
SFR1, ZFP2, RBM4B, CDCA7L, ASH2L, HYCC1, UBE2D1, INTS7, PGS1, MIR130A, ACTN3, ZNF43, RBM12B, PSAT1, TMEM63C, RPS10-NUDT3, ZNF516, PLPBP, HAPLN1, ZNF644, C1S, NPLOC4, CNOT12, SRP9, E2F7,
OSR1, SLTM, LBR, RABL3, AGBL5, KIF3C, KBTBD4, ZNF763, SMO, ARL8A, SIRT3, ADAMTS17, DPH7, NRF1, MINDY2, MIR19B2, SNORD26, ZNF839, ADRM1, ATG3, TMEM101, SPP1, HEMK1, ALG8, NRIP3,
SCFD1, ZBTB4, FAM151B, RAB25, EHD3, LARP4, RFFL, NDUFS3, MYL6, SRF, ARL5B, SCAND3, NUDCD3, NDUFA9, RBM45, SLC38A9, RPS8, CYP2C18, REXO4, TRERF1, DNAJC25, VSIG1, HMGXB3, ABLIM1, JPT1,
RPS6KC1, IFT88, TTC31, BSDC1, MVB12A, DERL2, KCTD9, EPCAM, INHBE, PCAT4, PSMA3, ZNF195, MRPS21, LPP-AS2, DERA, TALDO1, MIR3188, DIRAS2, DLG4, KCNH1, FBP1, ETF1, ASIC2, MTAP, PI4K2A,
PTER, HMGCR, XYLB, COPZ1, MNAT1, WDR41, MIR106B, MT2A, ASAP1, MYCNOS, UBE3D, ZNF702P, SLC13A4, PCBP1-AS1, BNIP3, HEPN1, PIP4P1, CCDC12, RELA, EMC4, MYOT, VTRNA1-1, ANGPT1, OR51I2, ATOH1,
PSMD14, TXN, GNB1L, RAD54B, CIBAR1-DT, ANXA6, TEC, SLC25A32, ST7, HPS5, GAREM1, NUP107, HAUS4, DPAGT1, ATAD3A, PLN, FGGY, C1RL, MRPL48, PSMC1, RAB6A, GATAD2B, SNORD12B, RTN4RL2, COA5,
CCDC137, UBE2E3, TOR3A, TRIM44, PRMT3, SNORD45C, MIR22, HECW2, HDDC3, AIP, MMADHC, STXBP5, AGTRAP, TTC29, AHSP, AGFG1, POLE3, TDRD3, EEF1G, PI4KB, OXA1L, DCDC1, PLSCR3, H2BC6, LOXL3,
PMPCB, WDFY2, MIR3187, HSD17B12, SFXN2, CLDN1, P2RY1, FLT1, DNAJC25-GNG10, CADM2, PLEKHG5, PDS5B, CHRM2, NR4A1, DNAJC11, POP4, FBXO16, MAP1B, SLC24A3, ZNF233, RRP1, RAB23, NPHP3, PIKFYVE, LRP6,
SH3RF2, CARD8-AS1, POGLUT1, NIT2, MIR4521, TNPO1, ATAD5, RNF224, SKP2, PANK3, SULT1A2, BUB1, EID1, LDHA, NEURL2, PSMA6, TOB2, LUZP2, CSF1, JMY, RANBP1, ICAM5, MIR548J, LINC00265, IFNLR1,
TIRAP, ZFAND2A, ROM1, ASF1A, MIR200C, LAMP1, GDPD3, MFN2, PSMB4, SNORD29, MMP9, MMP19, TOR1AIP2, EXOSC6, FYCO1, FBXL17, NFIA, CCDC34, RNF175, COX20, SUPT3H, MEPCE, TGFA, ZNF660, RBM18,
ACYP2, GTPBP10, MAP2K2, FXR2, MIR4651, FOXP4, TRAPPC6A, SNX14, HIPK2, KCNJ6, RTEL1, XRCC6, EIF2A, STRIP1, CCDC107, ISG20, THNSL1, ZFAND5, NSMCE3, DTL, SLC12A9, ABRAXAS1, SNORD12, H3C12, XRCC4,
HELB, GLIPR1L2, STAT2, EPN3, TUBA4B, RPL37, RESP18, WASHC4, UBOX5, ALDH6A1, SS18L1, AKAP6, PDZRN3, TNRC6A, GSR, METTL3, H4C11, AKR1E2, CBLN3, DCAF10, MIR20B, DGUOK, UBAP2, RBBP7, ATP5MC2,
SLC7A11, PKDREJ, XRN1, ZNF589, TBX18, ATG14, JKAMP, TXNRD1, VPS37A, COX16, CSNK1G3, KHNYN, TMEM167A, POLB, MIR4707, GSS, SOD1, AK8, TCF12, KCNT2, ATP5MF, CLDND1, VCL, USP14, SYT2,
FARSA, SNX18, EEA1, PDXK, ZSCAN30, ESCO1, MRS2, SLC10A7, THUMPD3, CPPED1, PANK1, ATG5, BMS1, FPGS, TLR6, TCTN3, PRECSIT, NAXE, RNF146, H2AC2P, GTPBP2, TREML4, ZNF738, PPIL2, AFG2B,
STYK1, MTF2, PGP, ZPBP, CDC42BPA, RPPH1, TAB1, SELENOK, H2AC8, PRMT1, PSMA7, DLEC1, GGA2, STAT3, RERG, RND1, MIR4727, TIMP4, CYP1B1, ANO6, PRUNE2, SYNDIG1, PDGFD, VTRNA1-3, EZH1,
ZNF771, PRSS22, NDEL1, NR1D1, KRTAP12-1, ABTB1, ACSS3, ZNF532, PARP14, RGS5, SNORA25, RIC8A, NUDT6, ZNF711, ANKS1A, HMOX2, HTR1B, NHLRC1, ATP8B4, IGF2BP2, SYNGR4, RBM7, ZNF33A, BAZ1B, RGS2,
TRAPPC9, FDFT1, TRMT2A, LIN28B, XK, ANKRD50, DOK3, RBM22, USP22, ANKRA2, HSPA9, DBF4B, NUDT11, SENP7, SCIN, EEF1A1, MIR639, FOXA1, NME9, CTSL, PTPN9, BNIP1, MARS2, AP1G1, ARAP2,
FDX2, SLCO3A1, COPB2, GET4, SLC25A26, ALOXE3, POR, TNFRSF10D, NAA25, NSA2, ACTB, PDE8A, CCT5, SEC24C, SEPSECS, NUP210L, MIR25, AGBL3, PXT1, ARRDC3, RCC1L, TBC1D5, GHITM, ALG2, BEND7,
AMACR, H4C6, DMAP1, TRA2B, ARL2, PEX3, KLF10, DCX, TIA1, GEM, PTBP1, PURB, MDC1, PSMA5, CUTA, SLC9A9, HESX1, MT1X, CASP10, DEDD2, KIAA0319L, METTL5, EID2B, UBE2A, HTR1E,
XPOT, LENG1, ASAH2B, DENR, H2AC21, TUBA4A, PPA2, MIR4664, VPS26C, CNTNAP5, ACTG1, NCAM1, DMXL1, CCN2, PCTP, SEMA6A, ZNF543, PANX2, MYH10, THAP6, ARL3, VEZT, EXOSC4, IRAG1-AS1, CCT4,
HMGN4, FAABTP, MICU3, RPL13, HSPA6, POMP, POLG, CCDC6, GPR26, FBXO5, FRA10AC1, LINC-PINT, ASPSCR1, SLC22A20P, PSMD12, ARID1A, SCAND1, LRRC59, SIGLEC9, TLCD1, GH2, IMPA2, KCTD3, POC5, SYT4,
ACADVL, FECH, SNORD77, TBX3, NUP54, FSBP, ANXA7, ARL6IP4, TDRD7, ADGRV1, NCKIPSD, NMRAL1, PIK3C3, PRPF38A, EMG1, CCDC122, CORIN, TNFRSF8, ARMC5, ARHGAP22, KLHL3, FMN1, IL12A, HSD17B4, HAUS8,
MIR4435-2, ABCG2, MAD1L1, SACK1H, GPRASP3, CIB4, RAB40C, PDE4D, MLH1, LRRC66, ZNF641, EGLN3, LTA4H, CPEB4, CLTC, ATP6V1C1, TMEM125, RALYL, PADI6, H4C4, KRT8, CENPH, F2RL2, CTNND2, PDE5A,
AKT3, KERA, DDX27, POLR3B, DLX4, SYN1, TXNIP, RALY, BDNF-AS, LRP1B, CIBAR1, TM2D2, HAO2, ADSS1, GABPB2, SPDYA, CLCC1, TMED4, DCAF13, TRAPPC6B, NEFM, STAG1, ENKUR, YARS2, RAD17,
PARP2, SERBP1, RNF149, ALKBH2, CLCN3, SLC35B2, LARP1, PIGB, TUBGCP3, MIR23C, NRAS, MTMR6, HECTD1, MINPP1, MIR106A, CEP135, CCDC8, CNTNAP2, ATP1A1, ETS1, MAD2L1BP, H4C9, RBM17, PES1, TBK1,
RBM27, MIR4422, RARS2, SNORA26, UBR4, PSMD6, CLPTM1, CCL2, DNAJB9, VTRNA2-1, GLRA3, GPX2, OGDH, CUL4B, PSMD4, DCAKD, ZNF830, PCF11, LSM3, APRT, TIAL1, H2BC7, SOCS4, SNORD103C, EPSTI1,
SNORD76, RBM14, STRAP, NDUFC2, OR8B3, EPM2AIP1, PCDHAC1, TMSB4X, RAB3C, AHI1, RHOQ, PSMB7, YPEL5, ZNF143, BMAL1, PCLO, SACK1G, PSMB6, NKX2-6, ADAM9, TCEANC, ABCF3, PLS1, TLN2, ZNF141,
CNOT7, SNORD30, EPS15L1, AXIN2, AP3B2, PKN2, BCLAF1, PHAX, LRRC38, GUF1, GABPB1-IT1, LMCD1, TRIOBP, PHTF1, PCDHB17P, GTPBP1, EIF4B, PGPEP1, ZNF331, PYROXD1, PSMD13, IGHMBP2, ARF4, LMO4, CDC50A,
PIR, TMBIM6, CREB5, RPS29, TPST2, ZSCAN31, CNOT2, UROD, VIM, ERI1, ENO1-AS1, DGCR6L, TRIP6, IDI1, GFM2, AP3B1, TNFRSF10A, SRSF11, CNOT1, TBCE, ELP3, TMEM37, RCHY1, MRPL42, MEAK7,
WDR1, CLNS1A, QTMAN, TTR, SERINC3, TKT, NDUFAF4, TAF6L, EEF2, CDC73, ASCL1, NRDC, CGRRF1, CHD1L, RNF187, CARD6, AKT1S1, ERLIN2, ENPP5, MTMR14, PPP2CA, PCDH10, DRG1, AGPAT1, WDR82,
NOS3, HTR2B, ZGPAT, HSF2, FBXO8, ZNF490, BLMH, YTHDF2, SGK2, OXTR, ODAD1, PRPF18, ANG, DGAT2L6, GAA, EWSR1, PLAAT1, FUCA2, LIN7C, ABTB3, TRIM54, MACC1, LRCH4, AMDHD2, ADAMTS18,
LPIN1, CDK4, LCTL, PDK1, EIF2AK3, CUL5, EPG5, TMEM45A, NDUFS2, CLTB, FUBP3, ZNF180, GRHL2, GABRR3, CLPB, MAGT1, DNAI3, POLR3E, SRSF6, AP4B1, DYNLRB2, M6PR, PPIH, CDKL2, RGL2,
DLEU7, STAM2, TRAFD1, LONP1, OTUD6B, ARID4A, TMX3, H2AC20, MYO1E, RTTN, CDV3, MAGOHB, ZFAND1, SPATA41, MAST2, TESK2, TBPL2, CRISPLD1, ROR1, LENEP, WDSUB1, TAC1, USP3, EFHD2, PPP2R3B,
SHF, CCDC80, CBR3, NAF1, TTPAL, TRMT1, GMCL1, MIR600, NECAP1, TNFAIP3, NUF2, FGF12, BABAM1, PTPN12, ZNF786, COA4, LPP, FAM162A, EGR1, GSTA2, DNAJB4, DARS2, SNORD61, NDUFA6, THOC1,
DUSP23, ELL2, HSP90AB1, CEP44, NMBR, TECR, DCAF11, URM1, NACA, NDUFS5, UNC50, CUL9, CNN2, FNTB, ZPLD1, MIR2277, MSH2, PSMD1, CLDN4, TSSK6, APOBEC3A, UBE2Z, GNA14, SNORA80B, PSMB2,
PTMA, TRMT112, RBM41, SLC71A1, SLC22A17, UBC, CCDC86, RP1, RYR1, WDFY3-AS2, FOXN3-AS2, SNORD25, GCLM, CEP85L, ALKBH5, CACNA1A, KCNA1, C1GALT1, SPAG7, STXBP3, EPRS1, APOC1P1, SNHG1, KIF3A, RPS10,
C1QC, HMGN2P46, DSN1, B3GNT2, FAM117A, EHD4, TAF8, LRR1, SLC25A18, RHBDD3, G3BP1, FMO5, IL18, NFYB, RGS16, NMT1, IGSF1, GOLGB1, DSTN, TRHDE, HOOK2, CDC37L1, BCL10, UTP15, OIP5,
TBC1D17, ABCC5, HDAC2, NDUFB1, CTSA, DNAH11, DNER, BICD1, H2AX, CWC25, NPHP3-AS1, AGO4, SNORD28, PM20D1, TRIAP1, ANO8, GSTP1, IER5, BTBD9, MGST3, PPP2R2A, DAB1, KIAA1217, NDUFS6, POLR2A,
PTGES3, ATOX1, MIR573, C2CD4C, DDX60L, GBA1, WWC2, PSMD11, TPST1, CSNK1A1, CDC20B, CD84, HNRNPH1, EFS, DCP1A, TM9SF3, DNAJC2, HNRNPD, AHCYL1, KIAA0319, ELL, STAMBPL1, BLOC1S2, SNHG4, PCDH18,
ZNF782, ZNF621, CDK14, PLA2G6, DENND4A, CCSER1, ELAVL1, DTX4, PARP1, ZBTB8A, MIR3661, CHMP3, SAR1B, CCDC134, ZIC1, CCNC, ISCA1, RNU11, SCARNA16, VCP, LRRC8B, HEYL, COQ7, ZMAT4, PPP6R3,
DNASE2, COX5B, ACAD9, ATP6V0D1, FBXL5, SFN, MIR93, TDG, ZFYVE9, GOPC, VBP1, MARK3, PDCL, FBXO4, NEUROG1, SLC39A1, ENO1, UBAP1, SNX13, ZNF3, SNX24, ABHD5, SKAP2, PTP4A2, MAP3K8,
PRKG1, BCL9, KRT6C, GMFB, POLDIP3, SF1, PADI4, HMMR, RNF113B, CNOT10, SND1, CCL8, ZNF426, TUFT1, TMEM130, CIAO3, FSIP1, TNFSF9, HTATIP2, CENPV, EIF3A, RTL8B, XPC, PYGO2, SEPTIN7P2,
MIR1468, NUMBL, GAS2L1, ERMP1, CLK1, SRSF4, TNFSF13B, DDX60, ZBED5, SNORD54, DNAJB12, MIR3143, FASTKD5, BRF2, ZNF846, YIPF5, ARL6IP1, ATF7IP, MIR365A, EXOC8, PWWP2B, GTPBP3, ARL16, CTSV, INO80,
ALG3, HCG25, IGF1, DYNLT4, EVI5, ATF6B, SGTB, LRRC69, ORC3, RAB35, PSMA3-AS1, BTD, SLC27A4, TAFA2, PRDX3, SLC2A1, NUSAP1, SPTY2D1, NAGK, RP1L1, DRG2, RPL3, SNORD44, STK40, CPXM1,
GJA1, CCT8, ADAMTS12, TXNL1, APOC1, SNORD65, CFLAR, CCT2, PCYOX1L, LRRC40, SERP1, FHIP1A, PKM, PCDHB5, COPG1, SCARNA2, ACE, EML3, LCA5, MYH14, TAF1D, TINF2, CREBZF, ATP6V1G1, UCHL1,
FAM76B, OOSP2, RAB11A, KCTD5, ZNF22, MIR2117, MMP13, KHDC4, SLC35A5, DNAI1, GNA12, RPRD2, P3H3, HEMK2, H4C13, PCNP, TRIP4, PRDM14, GATC, GABPB1, PRMT5, RAB39B, PSMB1, ME1, CALM1,
SNHG5, ARHGEF9, IMMT, CBR1, DYM, UBQLN1, SCAF11, EPHX4, CAPNS1, MGAT4C, ATF1, B4GALNT1, TSHZ2, TMEM39A, EPB41, H4C16, CNTLN, DTWD2, USP44, TMEM205, NTNG1, NPHP3-ACAD11, MNS1, POU6F1, DR1,
SLC9A1, ZNF613, DIS3L, AMBP, PSMB5, CCDC69, ZNF593, CLU, METTL1, SOX14, IP6K2, PSMA4, KLF7, SNRPD1, GIN1, CCT6B, ABCA3, IFT74, CD320, SYNRG, SLC3A2, MIR320B2, FKBP5, KLHL7, ADI1,
TBL1X, ABCB11, ODF2, PRRG4, C2CD4A, MCMBP, PBXIP1, RAD23A, GOLPH3L, SSPN, OR2F2, SETX, SLC26A1, TBC1D19, TPH2, PSMD2, EGF, H4C5, SPIN1, H2BC3, DHDDS, DAZAP2, LUC7L2, GGH, ADAMTS20,
CHRNB4, ZNF614, CPSF2, TFPI2, TOE1, BBS10, PTPN4, RASSF10, GASK1A, ATP5MF-PTCD1, SEZ6, REEP5, ZNF563, MARCHF6, OCEL1, TJP1, PLEKHA8P1, AGPAT4, BTAF1, CLDN12, NDUFB9, CANX, ATXN2, WDR81, SLC25A21,
DANCR, CENPL, MALT1, VPS39, ZCWPW1, NFE2L1, RASD1, MXRA8, SEC24D, LAMA2, RMST, KCTD20, SEC14L1, IFT22, NIBAN2, PSAP, BCAT2, TIPE1, MIDN, CTCF, MTERF4, ZNF814, PDE6B, P4HB, SLC5A12,
SLC46A3, MIR4271, ATP5MG, UBE2K, UCHL3, COPS3, ARL2-SNX15, HCG11, DHFR2, KPNB1, PRIM1, WDFY1, CHID1, INTS6, ADAMTS4, CYP2R1, FBXO40, RNASE4, KBTBD7, APOL2, GPR63, DESI1, FBXW10, NUDCD2, SYN2,
NCDN, NDUFA13, TIPARP, NUDT15, SLC44A1, RNF5P1, SKA1, RPLP0, PPP1R15A, WDR19, ZNF271P, ZMYM5, JUND, NSUN3, SNORD32A, TTC22, SEC24A, UNK, MIR4710, ABCE1, KCTD16, SNHG20, ISOC2, NQO1, CPNE2,
ATP10D, IBTK, ALDH1A1, RETREG2, PPP2R2C, H4C2, TM2D1, TLR5, YTHDC1, RNU12, TUBA1C, SOCS3, PTOV1, CCNB1, TYSND1, MOV10, RDX, DDX39A, GOT2, AFG2A, ANP32E, GSTO1, NAA20, PTPN23, SNORD2,
MIR17, PYGL, SYNPO2, SUB1, TREX1, GADD45A, GLRX3, SHPRH, ARL6, UBTD2, PSMC2, ACTRT3, SNRPE, RNF139, MIR4519, TIMM17A, HECTD3, SRXN1, WTAP, PRKAB1, GPS2, MIR181A2HG, RABGGTB, GNPDA1, SNAI2,
SNORA48, RERE, CTBS, MALAT1, AIFM2, TRIM67, SLC66A3, SYT7, AP3S2, NOL3, EXOC4, FOXI3, MIR18B, PSMC5, PGAM1, KY, PRPSAP1, PART1, TOR1AIP1, ALS2, SLC36A4, ACP2, FOS, SNORD6, HMGXB4,
TEX21P, EEF1AKMT3, HIBADH, PRR15, CEP120, FZD3, LZTR1, RAD9A, PCMT1, P4HA1, ZNF767P, PRDM10, SELENOT, NLN, EPC1, FBXW10B, PLEKHH2, RHEB, HPS3, PABIR1, ZC4H2, DYNC1LI1, MIR3193, CARD8, PSMD8,
RPL22L1, SECISBP2, THAP8, CAP1, SRPK1, NUDT17, TUT7, RB1, DTYMK, RRAS, EYA1, WDR6, HS3ST1, SPG11, MUTYH, H4C1, KEAP1, TOMM22, LRRC27, GRHL3, ALDH1B1, SNORA32, AQR, PRR11, PKIA,
TBC1D22A, MIR4708, GYS1, ERI3, MIR4435-1, SEM1, CCKBR, THAP5, ABCA15P, PCYT1A, ILF2, USP48, MAB21L1, CCDC88A, TYK2, FABP5, ALX3, APTX, TPRA1, TATDN1, PCBP1, AMD1, ZDHHC20, BLOC1S3, SPATA4,
ZBED3, SLC39A6, TAF9, ZNF79, SCG5, CDK19, SLC30A6, RBM14-RBM4, ZC2HC1C, VAT1L, YWHAG, MAP4K3, NPC2, CCDC102B, NXPE3, CALR, CALM2, IDE, ABCA17P, CLIP1, TNFSF18, PSMD7, TMEM158, ALOX12P2, SACM1L,
TBP, TMEM216, USP8, VASN, RRM2, NHSL3, DOK4, CATSPERD, E2F6, OMA1, PARM1, STX7, WDR72, AP3M2, MKLN1, ATXN7L2, PCDHB3, MAPK6, HLCS, RMRP, SNORD75, MIR21, ATP6V1G2, SEC61B, MYH7B,
ZDHHC21, GNAL, STEAP2, H4C12, LIN52, RAB19, NAP1L2, RAMP2, CREB3L4, AFF1, MAP2K6, SNORD101, RTEL1-TNFRSF6B, TPT1, LARS2, FAS-AS1, ETV5, MAP1LC3C, SPTA1, SNORD27, FBXO30, LACC1, MRPL21, ITPKB, KNL1,
ORC2, CLEC7A, SELL, SNAPC5, NARF, LRRC20, BCKDHB, USP38, CAPRIN2, ADAT2, NDUFC2-KCTD14, RTCA, LGALS8-AS1, COX18, BATF2, SMG9, GLYATL1, DYNC1I2, DNAJB14, CDX2, FGFR4, TNR, BAHD1, SH3BGRL2, WDHD1,
BDNF, LASP1, MATR3, FGD6, IKBKE, BAZ2A, LRBA, NME6, PLPP4, TBX10, TCN2, ZSCAN2, U2AF1, CCDC159, RUFY3, NCOA7, BOD1L1, TJP2, STIL
